Gene list: TG(22:4(7Z,10Z,13Z,16Z)/22:5(7Z,10Z,13Z,16Z,19Z)/20:4(8Z,11Z,14Z,17Z))
Species: Homo sapiens
Database: Harmonizome dataset HMDB Metabolites of Enzymes
Link: http://www.hmdb.ca/metabolites/HMDB54887
Set type: metabolite
Association: protein-metabolite associations by manual literature curation
Measurement: association by literature curation

Genes (34):
APOA1 APOA4 APOA5 APOB APOC3 APOE CD36 CEL CES1 CETP CPT1A CPT1B CPT2 DGAT1 DGAT2 LIPA LIPC LIPE LIPF LIPG LPL MGLL MOGAT1 MOGAT2 MOGAT3
MTTP P4HB PLB1 PNLIP PNLIPRP1 PNLIPRP2 PNPLA3 PNPLA4 SLC27A1
